GO term: aspartate-tRNA ligase activity
Species: Saccharomyces cerevisiae S288C
Database: Gene Ontology annotations
Description: Catalysis of the reaction: ATP + L-aspartate + tRNA(Asp) = AMP + diphosphate + L-aspartyl-tRNA(Asp).
Identifier: GO:0004815
Synonyms: aspartyl-tRNA synthetase activity
Parent terms: is a aminoacyl-tRNA ligase activity
Aspect: molecular function
Evidence codes: IBA biological aspect of ancestor; IDA direct assay; IEA electronic annotation; IMP mutant phenotype; ISA sequence alignment

Genes annotated directly (2):
- DPS1 (aspartate--tRNA ligase DPS1): enables, IDA PMID:8263943; IEA; IBA
- MSD1 (aspartate--tRNA ligase MSD1): enables, IMP PMID:2668951; IEA; IBA; ISA PMID:2668951
